Organism: Homo sapiens
Source: DisGeNET, all sources
Class: Congenital Abnormality

Score below 0.1, mostly text-mined (12):
- POMC (proopiomelanocortin)
- KCNJ5 (potassium inwardly rectifying channel subfamily J member 5)
- NR3C2 (nuclear receptor subfamily 3 group C member 2)
- PTH (parathyroid hormone)
- REN (renin)
- AGTR1 (angiotensin II receptor type 1)
- CYP11B2 (cytochrome P450 family 11 subfamily B member 2)
- FLNB (filamin B)
- GNAS (GNAS complex locus)
- NR3C1 (nuclear receptor subfamily 3 group C member 1)
- LHCGR (luteinizing hormone/choriogonadotropin receptor)
- PRKAR1A (protein kinase cAMP-dependent type I regulatory subunit alpha)

Disease: Adrenal hyperplasia, bilateral
UMLS: C2062372
